Set: Myopathic facies
Species: Homo sapiens
Database: Enrichr library DisGeNET
Set type: genes associated with a disease
Resource: https://www.disgenet.org

Genes (21):
RYR1, KCNH1, CCDC174, EBF3, CERT1, TPM2, PIEZO2, SLC6A9, SLC6A8, ACTA1, CPT2, PURA, SLC52A3, MYH2, GMPPB, TAFAZZIN, TANGO2, DPM2, STAC3, UBA1, NEB
